# Punctate cataract

Organism: Homo sapiens
Source: Human Phenotype Ontology gene annotations

A type of cataract with punctate opacities of the lens.

Genes with this phenotype in their diseases (1):
- SEC23A (SEC23 homolog A, COPII component): craniolenticulosutural dysplasia (OMIM:607812)

Further genes annotated to more specific terms (13):
BEST1 CRYBB1 CRYBB2 CRYGC FTL GJA5 GJA8 HSF4 LIM2 MAF OPA3 RTN4IP1 VIM

Identifier: HP:0007648
Parent terms: is a Zonular cataract
Child terms with annotated genes: Cerulean cataract (4); Pulverulent cataract (11); Nuclear punctate cataract (4)
